Organism: Sus scrofa
Source: Gene Ontology annotations
Aspect: biological process
Further genes annotated only to more specific terms: 1739
Evidence codes: IBA biological aspect of ancestor; IEA electronic annotation; ISS sequence or structural similarity

Genes annotated directly (3):
- AFF4 (ALF transcription elongation factor 4): involved in, IBA
- ABAT (4-aminobutyrate aminotransferase): involved in, IEA; ISS
- DDO (D-aspartate oxidase): involved in, ISS; IEA

Genes annotated directly: involved in, IEA (101):
OR52R1, A0A5G2QG53, LOC100521984, LOC100514973, A0A8W4F908, LOC100516817, F1RIL3, CACNA1D, A0A5G2QQ87, A0A8W4FBW5, A0A286ZR33, CHRND, A0A8W4FM50, A0A5G2R2G2, F1RIL0, F1RLX1, A0A8W4FE23, A0A287BEC4, A0A8W4FD72, WFS1, A0A287BPT6, A0A8W4FKX7, LOC100620090, OR52W1, F1RHP0,
OR52B2, LOC110258220, LOC110258221, A0A8D0J005, CHD7, A0A5G2QDL6, LOC110258301, A0A287BLA8, A0A286ZL50, LOC100518320, F1RJ96, A0A5G2Q838, LOC100518442, ADGRV1, LOC100517905, A0A8D1EEQ4, A0A8W4FMP2, F1RLX5, A0A8W4FD42, A0A8W4FIJ5, A0A287A7I6, LOC100525239, A0A8W4F9G5, A0A8W4FN72, PAX6,
LOC100517545, A0A286ZPW2, KCNJ11, A0A5G2QB27, OR52K2, CHRNB1, A0A8W4F9L1, A0A8W4FNL0, I3LC12, A0A287AGJ8, A0A8D0QWI4, LOC100519378, A0A8W4FQR9, F1RJ97, A0A8W4F8B5, CHRNA4, A0A287AXI3, A0A287B7I1, CHMP4A, A0A8W4FJP1, A0A286ZQ30, A0A5G2QUC5, A0A287BEU0, A0A287A1J4, PCSK1N,
F1RHT6, LOC100515562, A0A8W4FE11, A0A8W4FMS1, A0A286ZYK7, A0A287ATT4, LOC100738522, LOC100522746, CHRNB2, LOC100515742, A0A8W4FA78, A0A8W4F6G0, OR52H1, A0A8W4FMR6, A0A8W4F7I7, LOC100515618, A0A8W4FIE0, A0A287BE55, A0A8W4FQE1, A0A8W4FHM4, LOC110258223, F1RJ99, A0A287BI91, A0A5G2QV06, A0A8W4FBM3,
A0A287ASE5

GO term: nervous system process
An organ system process carried out by any of the organs or tissues of the neurological system.
Identifier: GO:0050877
Synonyms: neurological system process; neurophysiological process
Parent terms: is a system process
Child terms with annotated genes: nervous system process involved in regulation of systemic arterial blood pressure (2); regulation of respiratory gaseous exchange by nervous system process (2); sensory perception (1680); transmission of nerve impulse (25); neuronal action potential propagation (1); cognition (95); neuromuscular process (38); detection of mechanical stimulus involved in sensory perception of sound (8); chemical synaptic transmission, postsynaptic (40)
